negative regulation of microglial cell migration
Sus scrofa, Gene Ontology annotations

Any process that stops, prevents or reduces the frequency, rate or extent of microglial cell migration.

Identifier: GO:1904140
Synonyms: down regulation of microglial cell migration; down-regulation of microglial cell migration; downregulation of microglial cell migration
Parent terms: is a negative regulation of glial cell migration; is a regulation of microglial cell migration; is a negative regulation of macrophage migration
Regulates: negatively regulates microglial cell migration
Aspect: biological process
Evidence codes: IEA electronic annotation

Genes annotated directly (1):
- STAP1 (signal transducing adaptor family member 1): involved in, IEA
